Compound: Ziprasidone
Species: Homo sapiens
Database: DSigDB
Evidence: approved drug, ChEMBL activity

Targets (1):
- EHMT2 (euchromatic histone lysine methyltransferase 2): Potency 22387.2 nM
